Organism: Homo sapiens
Source: ChEA3 tissue library, cervix
Content: genes co-expressed with the factor in samples of this tissue

Co-expressed genes (300):
MRPS36P1, SFT2D1, VPS29, HMGB2, ATP6V1G1, GNG10, ATG3, LSM3, TXN, CASP1, TATDN3, EVI2A, AC012454.4, VMO1, MRPL33, PPIL4, MTHFS, TMEM35B, ATP5MK, RBX1, RPL36AL, SRP19, PTPRC, OSER1, KGD4,
B2M, FGR, RP11-745O10.4, PIK3AP1, LILRB2, SS18L2, ATP5PF, CLEC2B, MRPL18, DAD1, COXFA4, COX7A2, PSMA2, LCP1, FYB1, ARSK, DYNLT1, IFNGR1, TRGC2, ANKRD22, QTMAN, C3AR1, SRGN, COX16, CHST7,
ARPC3, NOP10, IAH1, SEC61G, ARHGAP25, C2orf80, EAF2, CD48, CDC26, SDHD, RPL24, NOL7, MYL12A, LYZ, SDCBP, GTF3C6, EIF1B, SEM1, AMZ2P1, PDCL3, POMP, CENPW, NPC2, AK6, RPS23,
SAP18, EVI2B, HCK, RPL34, RP2, SHOC2, FCER1G, MRPL47, LILRA3, CD53, RP11-209M4.1, ATP5MG, COX17, EAPP, PLEK, MNDA, MRPS33, CYTIP, TPMT, FGF23, TNFSF13B, CLEC4D, NMI, TANK, C11orf58,
GMFG, CYP4F8, RNF13, ATP5F1A, NAMPTP1, COXFA4L3, COMMD6, AC016708.2, ST8SIA4, LAMTOR3, NDUFB3, CKLF, ARHGDIB, CD58, CLEC7A, TYROBP, RPL26L1, SINHCAFP3, IRF2, APOBEC3D, S100Z, HIKESHI, TMA7, ABRACL, NPL,
PILRA, AC016739.2, C1orf54, DPH3, CMTM7, HLA-DPA1, COX6C, CLEC4E, ATP6V0E1, SF3B6, CTSS, MRPS18C, LILRB1, SEC61B, OTUD1, CD300E, CAPZA2, FERMT3, PSENEN, NDUFA6, GCA, POU5F1, LYN, MAEA, CYSTM1,
PABPC3, RPL26P31, LIAS, UQCR10, GLRX, ELOC, Z97634.3, ZNG1B, CD86, RPL21P126, BMPR1B, RAMAC, MILR1, STMP1, LPAR6, AIF1, RNF181, CCNH, ADAMDEC1, CHURC1, RAP1A, CIRSR, LIMS1, SEC23B, DBI,
CGRRF1, C2orf76, CXCL5, KCNJ2, IL7R, THOC7, TFEC, DNAJC15, UBE2B, RP11-1348G14.1, ATAD3C, LY96, CARD16, FTH1P10, SH3BGRL3, ZPR1, GTF2A2, RP11-139K1.2, FCER1A, MEFV, FPR1, DHRS7, SELENOK, RNASET2, AL592183.1,
FCGR3A, PTPRE, ASAH1, PECAM1, NEDD4L, EEF1AKMT1, MEIKIN, TDRD6, ATP5F1C, MRLN, CPPED1, MS4A6A, SERPINA1, MRPL57, SNRPB2, TREM1, NEUROD2, CLECL1, CH17-60O17.11, IGHVII-44-2D, RP11-612J15.3, GPR84, AC090498.1, CLEC4A, RIT1,
PRAM1, LCMT2, CYRIA, LGALS4, RGS2, TAX1BP1, KLRB1, ATG4C, PLAUR, NRBF2, AP000281.1, HSBP1, ELF1, ADGRE3, MAFF, TLR1, LITAF, NDUFA12, RGS1, GK, TMCO1, LILRA5, ITGAX, LILRA1, IGSF6,
TBXAS1, LST1, CKLF-CMTM1, PNPLA8, RUNX3, RALYL, ZNF90, PSMA4, FBXO36, RPL34P18, PID1, SLAMF1, CCR5, VSNL1, GMFB, SUMO1, ALG5, HCLS1, CD83, AL513523.1, AL513523.2, S100B, IFI30, MMP12, NR1I3,
IQGAP2, STX11, CD3D, VAMP8, S100A12, MGST2, HLA-DMA, FPR3, PSMA6, G0S2, ATOX1, TMEM71, UBL5, ALOX5AP, JAML, AC007906.1, STK17B, NCF2, EREG, JMJD1C, SVBP, SKP1, HSCB, MICOS10, CYB5A

Transcription factor: CAMTA1 (calmodulin binding transcription activator 1)
